# Small Ears MP:0000018

Organism: Mus musculus
Source: Enrichr library MGI Mammalian Phenotype Level 4 2024
Set type: genes associated with a phenotype
Resource: http://www.informatics.jax.org/

Genes (19):
- Bcl2 (B cell leukemia/lymphoma 2)
- Bmp5 (bone morphogenetic protein 5)
- Chrd (chordin)
- Dscam (DS cell adhesion molecule)
- Fgf10 (fibroblast growth factor 10)
- Fgfr1 (fibroblast growth factor receptor 1)
- Foxi3 (forkhead box I3)
- Foxp3 (forkhead box P3)
- Frem2 (Fras1 related extracellular matrix protein 2)
- Hic1 (hypermethylated in cancer 1)
- Hmga2 (high mobility group AT-hook 2)
- Tbx1 (T-box 1)
- Mmp14 (matrix metallopeptidase 14 (membrane-inserted))
- Pax6 (paired box 6)
- Pax8 (paired box 8)
- Prkra (protein kinase, interferon inducible double stranded RNA dependent activator)
- Sfn (stratifin)
- Tyrp1 (tyrosinase-related protein 1)
- Wnt5a (WNT family member 5A)
